Integrity 730347
Homo sapiens, Probes & Drugs

Targets (6):
- CHRM1 (cholinergic receptor muscarinic 1): cellular pActivity 8.2
- CHRM2 (cholinergic receptor muscarinic 2): cellular pActivity 6.15
- CHRM3 (cholinergic receptor muscarinic 3): cellular pActivity 5.6
- CHRM4 (cholinergic receptor muscarinic 4): cellular pActivity 6.45
- CHRM5 (cholinergic receptor muscarinic 5): cellular pActivity 6.1
- KCNH2 (potassium voltage-gated channel subfamily H member 2): biochemical pActivity 4.9
